# cardiac neural crest cell migration involved in outflow tract morphogenesis

Organism: Homo sapiens
Source: Gene Ontology annotations
Aspect: biological process
Evidence codes: IEA electronic annotation; ISS sequence or structural similarity

The orderly movement of a neural crest cell from one site to another that will contribute to the morphogenesis of the outflow tract.

Genes annotated directly (5):
- PITX2 (paired like homeodomain 2): involved in, ISS; IEA
- EDN1 (endothelin 1): involved in, IEA
- EDNRA (endothelin receptor type A): involved in, IEA
- FOLR1 (folate receptor alpha): involved in, ISS; IEA
- CDC42 (cell division cycle 42): involved in, IEA

Identifier: GO:0003253
Parent terms: is a neural crest cell migration; is a cell migration involved in heart development; part of cardiac neural crest cell development involved in outflow tract morphogenesis
